Organism: Homo sapiens
Source: Harmonizome dataset Sanger Dependency Map Cancer Cell Line Proteomics
Set type: cell line
Association: gene-cell line associations by differential expression of genes across cell lines
Measurement: protein expression by mass spectrometry

Higher abundance (98):
PKP4, ST14, RBM26, PREB, DOCK7, LRCH4, BIRC6, PRIM2, CMC2, CAV2, RHOF, RAB10, QSOX1, CKM, TFAM, PTGR3, MMAB, GOLGA2, ZMYND11, RASGRP2, XRN2, PNPLA8, CLN6, FUNDC2, CDC42BPB,
FANCI, RNPEP, CISD1, PTDSS2, APLP2, MED4, PDF, MYH1, TOMM6, ASB7, LONP2, BUD13, ZNF346, CTDSPL2, NKRF, HOOK3, CPD, HMGA1, TIMM21, GPKOW, LOC105369341, ORC1, MRPL30, LPCAT1, NSDHL,
TIMM9, ACAD8, DDX54, MET, PDIA3, TRUB2, NUP85, MRPL57, GOT2, CNTN5, NCOR1, SRSF9, KLC2, ATAD3A, NFIC, ABT1, TOP1, MCFD2, DCUN1D1, AAMDC, CHTF8, CCDC71L, PABPN1, TMX3, TCF20,
HMOX2, ANKS6, RDH11, VMA12, FIS1, QSOX2, LEMD2, RBMX2, RNF223, DLD, C2CD5, LMAN1, IMMP2L, SPAST, AMFR, VTI1B, ARMC10, ME3, GGA2, EI24, BET1, CKB, UBXN4

Lower abundance (98):
TXNDC15, IL13RA1, RTF1, NOL9, SHC1, VPS41, DCTN4, GSTZ1, MSL1, WDR81, COG6, NT5DC2, SNX2, CAVIN2, WDR82, SRSF11, KIAA1671, PPAT, UBE2L3, SRP68, MDN1, C11orf16, RABL3, PPP1CA, FTO,
RABIF, SKIC8, CWC22, RMI2, DNAJB1, NELFA, MFN1, YJU2, UMPS, PCF11, CCT6B, DNAJC17, IMPA1, GYS1, TARS2, RBM6, RPL36AL, WTAP, SYNE3, GDAP1, TBCC, CCDC6, TESC, CC2D1A, PMM2,
PRPS1, EXOC2, CREBZF, PIH1D1, POP4, EIF3L, RXRA, PAIP1, DNM1L, TRMT61A, ABLIM1, GOLGA7, DCTN3, CLP1, CAPNS2, EIF3A, ADH5, TIPRL, EIF3E, RARS2, STXBP2, NUMB, RPAP1, HACD3, PANK4,
INTS12, CPSF3, SYMPK, SF3B1, RPS6KA4, VPS45, THOC5, APIP, TLN1, STK24, CCDC9, TMEM201, GMFB, MAN2A1, CBR3, UBA3, KPNA1, LARP4, SLC7A3, RPP38, RPL5, ASTN1, DUSP3

Gene list: EBC-1
cell line derived from Squamous Cell Lung Carcinoma Tumour (Cell Model Passports, SIDM00486)
Link: https://cellmodelpassports.sanger.ac.uk/passports/SIDM00486
